# brachydactyly type D

Organism: Rattus norvegicus
Source: Rat Genome Database disease ontology annotations
Evidence codes: ISO sequence orthology

A brachydactyly characterized by short and broad terminal phalanges of the thumbs and big toes that has material basis in mutation in the HOXD13 gene on chromosome 2q31.1.

Genes annotated directly (1):
- Hoxd13 (homeo box D13): ISO from OMIM; ISO from ClinVar PMID:12649808; ISO from CTD PMID:24239177

Identifier: DOID:0110971
Synonyms: BDD; stub thumb
Parent terms: is a brachydactyly; is a autosomal dominant disease
